Organism: Rattus norvegicus
Source: miEAA, GO Annotations indirect mature

microRNAs (3):
- rno-miR-141-3p
- rno-miR-21-5p
- rno-miR-290

microRNA set: translation regulator activity (GO:0045182)
